Organism: Homo sapiens
Source: miEAA, MNDR precursor

microRNAs (544):
hsa-let-7a-1, hsa-let-7a-2, hsa-let-7a-3, hsa-let-7b, hsa-let-7c, hsa-let-7d, hsa-let-7e, hsa-let-7f-1, hsa-let-7f-2, hsa-let-7g, hsa-let-7i, hsa-mir-1-1, hsa-mir-1-2, hsa-mir-100, hsa-mir-101-1, hsa-mir-101-2, hsa-mir-103a-1, hsa-mir-103a-2, hsa-mir-103b-1, hsa-mir-103b-2, hsa-mir-105-1, hsa-mir-105-2, hsa-mir-106a, hsa-mir-106b, hsa-mir-107,
hsa-mir-10a, hsa-mir-10b, hsa-mir-1179, hsa-mir-1180, hsa-mir-1181, hsa-mir-1183, hsa-mir-1202, hsa-mir-1207, hsa-mir-122, hsa-mir-1224, hsa-mir-1227, hsa-mir-1228, hsa-mir-1229, hsa-mir-1231, hsa-mir-1233-1, hsa-mir-1233-2, hsa-mir-1234, hsa-mir-1236, hsa-mir-124-1, hsa-mir-124-2, hsa-mir-124-3, hsa-mir-1245a, hsa-mir-1245b, hsa-mir-1246, hsa-mir-1247,
hsa-mir-1249, hsa-mir-1256, hsa-mir-1258, hsa-mir-125a, hsa-mir-125b-1, hsa-mir-125b-2, hsa-mir-126, hsa-mir-1260a, hsa-mir-1266, hsa-mir-127, hsa-mir-1271, hsa-mir-1273c, hsa-mir-1275, hsa-mir-128-1, hsa-mir-128-2, hsa-mir-1285-1, hsa-mir-1285-2, hsa-mir-1286, hsa-mir-1287, hsa-mir-129-1, hsa-mir-129-2, hsa-mir-1290, hsa-mir-1293, hsa-mir-1296, hsa-mir-1297,
hsa-mir-1299, hsa-mir-1301, hsa-mir-1302-1, hsa-mir-1302-2, hsa-mir-1302-3, hsa-mir-1302-4, hsa-mir-1302-5, hsa-mir-1302-6, hsa-mir-1302-7, hsa-mir-1302-8, hsa-mir-1303, hsa-mir-1305, hsa-mir-130a, hsa-mir-130b, hsa-mir-132, hsa-mir-1322, hsa-mir-1323, hsa-mir-133a-1, hsa-mir-133a-2, hsa-mir-133b, hsa-mir-134, hsa-mir-135a-1, hsa-mir-135a-2, hsa-mir-135b, hsa-mir-136,
hsa-mir-138-1, hsa-mir-138-2, hsa-mir-139, hsa-mir-140, hsa-mir-141, hsa-mir-142, hsa-mir-143, hsa-mir-144, hsa-mir-145, hsa-mir-1469, hsa-mir-146a, hsa-mir-146b, hsa-mir-1471, hsa-mir-147a, hsa-mir-147b, hsa-mir-148a, hsa-mir-148b, hsa-mir-149, hsa-mir-150, hsa-mir-151a, hsa-mir-151b, hsa-mir-152, hsa-mir-153-1, hsa-mir-153-2, hsa-mir-154,
hsa-mir-155, hsa-mir-15a, hsa-mir-15b, hsa-mir-16-1, hsa-mir-16-2, hsa-mir-17, hsa-mir-181a-1, hsa-mir-181a-2, hsa-mir-181b-1, hsa-mir-181b-2, hsa-mir-181c, hsa-mir-181d, hsa-mir-182, hsa-mir-1827, hsa-mir-183, hsa-mir-185, hsa-mir-186, hsa-mir-187, hsa-mir-188, hsa-mir-18a, hsa-mir-18b, hsa-mir-1909, hsa-mir-190a, hsa-mir-190b, hsa-mir-191,
hsa-mir-1915, hsa-mir-192, hsa-mir-193a, hsa-mir-193b, hsa-mir-194-1, hsa-mir-194-2, hsa-mir-195, hsa-mir-196a-1, hsa-mir-196a-2, hsa-mir-196b, hsa-mir-197, hsa-mir-198, hsa-mir-199a-1, hsa-mir-199a-2, hsa-mir-199b, hsa-mir-19a, hsa-mir-19b-1, hsa-mir-19b-2, hsa-mir-200a, hsa-mir-200b, hsa-mir-200c, hsa-mir-202, hsa-mir-204, hsa-mir-205, hsa-mir-208a,
hsa-mir-208b, hsa-mir-20a, hsa-mir-20b, hsa-mir-21, hsa-mir-210, hsa-mir-211, hsa-mir-2110, hsa-mir-212, hsa-mir-214, hsa-mir-215, hsa-mir-216a, hsa-mir-216b, hsa-mir-217, hsa-mir-218-1, hsa-mir-218-2, hsa-mir-22, hsa-mir-221, hsa-mir-222, hsa-mir-223, hsa-mir-224, hsa-mir-2355, hsa-mir-23a, hsa-mir-23b, hsa-mir-24-1, hsa-mir-24-2,
hsa-mir-25, hsa-mir-26a-1, hsa-mir-26a-2, hsa-mir-26b, hsa-mir-27a, hsa-mir-27b, hsa-mir-28, hsa-mir-2861, hsa-mir-296, hsa-mir-297, hsa-mir-298, hsa-mir-299, hsa-mir-29a, hsa-mir-29b-1, hsa-mir-29b-2, hsa-mir-29c, hsa-mir-300, hsa-mir-301a, hsa-mir-301b, hsa-mir-302a, hsa-mir-302b, hsa-mir-302c, hsa-mir-302d, hsa-mir-302e, hsa-mir-302f,
hsa-mir-30a, hsa-mir-30b, hsa-mir-30c-1, hsa-mir-30c-2, hsa-mir-30d, hsa-mir-30e, hsa-mir-31, hsa-mir-3130-1, hsa-mir-3130-2, hsa-mir-3148, hsa-mir-3151, hsa-mir-3163, hsa-mir-3179-1, hsa-mir-3179-2, hsa-mir-3179-3, hsa-mir-3186, hsa-mir-3196, hsa-mir-32, hsa-mir-320a, hsa-mir-320b-1, hsa-mir-320b-2, hsa-mir-320c-1, hsa-mir-320c-2, hsa-mir-320d-1, hsa-mir-320d-2,
hsa-mir-320e, hsa-mir-323a, hsa-mir-323b, hsa-mir-324, hsa-mir-325, hsa-mir-326, hsa-mir-328, hsa-mir-329-1, hsa-mir-329-2, hsa-mir-330, hsa-mir-331, hsa-mir-335, hsa-mir-337, hsa-mir-338, hsa-mir-339, hsa-mir-33a, hsa-mir-33b, hsa-mir-340, hsa-mir-342, hsa-mir-345, hsa-mir-346, hsa-mir-34a, hsa-mir-34b, hsa-mir-34c, hsa-mir-361,
hsa-mir-362, hsa-mir-363, hsa-mir-365a, hsa-mir-365b, hsa-mir-367, hsa-mir-369, hsa-mir-370, hsa-mir-371a, hsa-mir-372, hsa-mir-373, hsa-mir-374a, hsa-mir-374b, hsa-mir-375, hsa-mir-376a-1, hsa-mir-376a-2, hsa-mir-376b, hsa-mir-376c, hsa-mir-377, hsa-mir-378a, hsa-mir-378b, hsa-mir-378c, hsa-mir-378d-1, hsa-mir-378d-2, hsa-mir-378e, hsa-mir-378f,
hsa-mir-378g, hsa-mir-378h, hsa-mir-378i, hsa-mir-379, hsa-mir-381, hsa-mir-382, hsa-mir-383, hsa-mir-384, hsa-mir-3940, hsa-mir-409, hsa-mir-410, hsa-mir-411, hsa-mir-421, hsa-mir-422a, hsa-mir-423, hsa-mir-424, hsa-mir-425, hsa-mir-4257, hsa-mir-429, hsa-mir-4306, hsa-mir-431, hsa-mir-432, hsa-mir-433, hsa-mir-448, hsa-mir-449a,
hsa-mir-449b, hsa-mir-449c, hsa-mir-450a-1, hsa-mir-450a-2, hsa-mir-450b, hsa-mir-451a, hsa-mir-451b, hsa-mir-452, hsa-mir-454, hsa-mir-455, hsa-mir-483, hsa-mir-484, hsa-mir-485, hsa-mir-487a, hsa-mir-487b, hsa-mir-488, hsa-mir-489, hsa-mir-490, hsa-mir-491, hsa-mir-492, hsa-mir-493, hsa-mir-494, hsa-mir-495, hsa-mir-497, hsa-mir-498,
hsa-mir-499a, hsa-mir-499b, hsa-mir-500a, hsa-mir-500b, hsa-mir-501, hsa-mir-502, hsa-mir-503, hsa-mir-504, hsa-mir-505, hsa-mir-506, hsa-mir-507, hsa-mir-508, hsa-mir-509-1, hsa-mir-509-2, hsa-mir-509-3, hsa-mir-510, hsa-mir-511, hsa-mir-512-1, hsa-mir-512-2, hsa-mir-513a-1, hsa-mir-513a-2, hsa-mir-513b, hsa-mir-513c, hsa-mir-514a-1, hsa-mir-514a-2,
hsa-mir-514a-3, hsa-mir-515-1, hsa-mir-515-2, hsa-mir-516a-1, hsa-mir-516a-2, hsa-mir-516b-1, hsa-mir-516b-2, hsa-mir-517a, hsa-mir-517c, hsa-mir-518a-1, hsa-mir-518a-2, hsa-mir-518b, hsa-mir-518c, hsa-mir-518e, hsa-mir-518f, hsa-mir-519a-1, hsa-mir-519a-2, hsa-mir-519b, hsa-mir-519c, hsa-mir-519d, hsa-mir-519e, hsa-mir-520a, hsa-mir-520b, hsa-mir-520c, hsa-mir-520d,
hsa-mir-520e, hsa-mir-520f, hsa-mir-520g, hsa-mir-520h, hsa-mir-521-1, hsa-mir-521-2, hsa-mir-522, hsa-mir-523, hsa-mir-524, hsa-mir-525, hsa-mir-526a-1, hsa-mir-526a-2, hsa-mir-526b, hsa-mir-527, hsa-mir-532, hsa-mir-539, hsa-mir-542, hsa-mir-544a, hsa-mir-544b, hsa-mir-545, hsa-mir-548a-1, hsa-mir-548a-2, hsa-mir-548a-3, hsa-mir-548b, hsa-mir-548c,
hsa-mir-548d-1, hsa-mir-548d-2, hsa-mir-550a-1, hsa-mir-550a-2, hsa-mir-550a-3, hsa-mir-550b-1, hsa-mir-550b-2, hsa-mir-551a, hsa-mir-552, hsa-mir-557, hsa-mir-561, hsa-mir-564, hsa-mir-567, hsa-mir-569, hsa-mir-570, hsa-mir-571, hsa-mir-572, hsa-mir-574, hsa-mir-575, hsa-mir-577, hsa-mir-582, hsa-mir-583, hsa-mir-584, hsa-mir-589, hsa-mir-590,
hsa-mir-591, hsa-mir-592, hsa-mir-593, hsa-mir-595, hsa-mir-596, hsa-mir-598, hsa-mir-599, hsa-mir-600, hsa-mir-601, hsa-mir-602, hsa-mir-603, hsa-mir-605, hsa-mir-608, hsa-mir-610, hsa-mir-611, hsa-mir-612, hsa-mir-614, hsa-mir-615, hsa-mir-616, hsa-mir-617, hsa-mir-619, hsa-mir-621, hsa-mir-622, hsa-mir-624, hsa-mir-625,
hsa-mir-627, hsa-mir-628, hsa-mir-629, hsa-mir-630, hsa-mir-632, hsa-mir-633, hsa-mir-635, hsa-mir-636, hsa-mir-637, hsa-mir-638, hsa-mir-640, hsa-mir-641, hsa-mir-642a, hsa-mir-642b, hsa-mir-646, hsa-mir-647, hsa-mir-648, hsa-mir-650, hsa-mir-652, hsa-mir-654, hsa-mir-655, hsa-mir-657, hsa-mir-658, hsa-mir-659, hsa-mir-660,
hsa-mir-661, hsa-mir-662, hsa-mir-663a, hsa-mir-663b, hsa-mir-668, hsa-mir-671, hsa-mir-675, hsa-mir-7-1, hsa-mir-7-2, hsa-mir-7-3, hsa-mir-708, hsa-mir-711, hsa-mir-718, hsa-mir-744, hsa-mir-758, hsa-mir-760, hsa-mir-765, hsa-mir-766, hsa-mir-767, hsa-mir-769, hsa-mir-873, hsa-mir-874, hsa-mir-885, hsa-mir-9-1, hsa-mir-9-2,
hsa-mir-9-3, hsa-mir-922, hsa-mir-92a-1, hsa-mir-92a-2, hsa-mir-92b, hsa-mir-93, hsa-mir-933, hsa-mir-935, hsa-mir-938, hsa-mir-941-1, hsa-mir-941-3, hsa-mir-941-4, hsa-mir-942, hsa-mir-944, hsa-mir-95, hsa-mir-96, hsa-mir-98, hsa-mir-99a, hsa-mir-99b

microRNA set: Central nervous system disease
